Organism: Rattus norvegicus
Source: Gene Ontology annotations
Aspect: biological process
Evidence codes: IBA biological aspect of ancestor; IDA direct assay; IMP mutant phenotype; ISO sequence orthology; NAS non-traceable author statement; TAS traceable author statement

Genes annotated directly (12):
- Adrb2 (adrenoceptor beta 2): involved in, IMP PMID:17175110
- Grm8 (glutamate metabotropic receptor 8): involved in, IDA PMID:15275822
- Cnih3 (cornichon family AMPA receptor auxiliary protein 3): acts upstream of or within, IDA PMID:19265014 | involved in, IBA
- Gria1 (glutamate ionotropic receptor AMPA type subunit 1): involved in, NAS PMID:15269270; IBA
- Nr3c1 (nuclear receptor subfamily 3, group C, member 1): involved in, ISO
- Vps54 (VPS54 subunit of GARP complex): involved in, ISO
- Cnih2 (cornichon family AMPA receptor auxiliary protein 2): acts upstream of or within, IDA PMID:19265014 | involved in, IBA
- Adora2a (adenosine A2a receptor): involved in, IDA PMID:16644907
- Grin2d (glutamate ionotropic receptor NMDA type subunit 2D): involved in, IMP PMID:15107472; IBA
- Grm4 (glutamate metabotropic receptor 4): involved in, TAS PMID:11906782
- Plat (plasminogen activator, tissue type): involved in, IMP PMID:15496678
- P2rx1 (purinergic receptor P2X 1): involved in, IMP PMID:16000618

Genes annotated directly: acts upstream of or within, ISO (15):
Abtb3, Als2, Aph1b, Cacna1a, Cdh8, Cdk5, Clcn3, Clstn3, Dcdc2a, Dscam, Ext1, Grin1, Prkn, Shc3, Zzef1

Genes annotated directly: acts upstream of or within, ISO | involved in, IBA (10):
Cacnb4, Unc13a, Napb, Grik1, Unc13b, Grid2, Grik2, Napa, Slc17a7, Grik5

Genes annotated directly: involved in, IBA (14):
- Unc13c (unc-13 homolog C)
- Gria2 (glutamate ionotropic receptor AMPA type subunit 2)
- Gria4 (glutamate ionotropic receptor AMPA type subunit 4)
- Gria3 (glutamate ionotropic receptor AMPA type subunit 3)
- Grin3a (glutamate ionotropic receptor NMDA type subunit 3A)
- Grid1 (glutamate ionotropic receptor delta type subunit 1)
- Grik3 (glutamate ionotropic receptor kainate type subunit 3)
- Slc17a6 (solute carrier family 17 member 6)
- Grin2b (glutamate ionotropic receptor NMDA type subunit 2B)
- Slc17a8 (solute carrier family 17 member 8)
- Grin2a (glutamate ionotropic receptor NMDA type subunit 2A)
- Grin2c (glutamate ionotropic receptor NMDA type subunit 2C)
- Grin3b (glutamate ionotropic receptor NMDA type subunit 3B)
- Grik4 (glutamate ionotropic receptor kainate type subunit 4)

Further genes annotated to more specific terms (3):
- Kcnj8 (potassium inwardly-rectifying channel, subfamily J, member 8)
- Nf1 (neurofibromin 1)
- Pak1 (p21 (RAC1) activated kinase 1)

GO term: synaptic transmission, glutamatergic
The vesicular release of glutamate from a presynapse, across a chemical synapse, the subsequent activation of glutamate receptors at the postsynapse of a target cell (neuron, muscle, or secretory cell) and the effects of this activation on the postsynaptic membrane potential and ionic composition of the postsynaptic cytosol. This process encompasses both spontaneous and evoked release of neurotransmitter and all parts of synaptic vesicle exocytosis. Evoked transmission starts with the arrival of an action potential at the presynapse.
Identifier: GO:0035249
Synonyms: glutamatergic synaptic transmission
Parent terms: is a chemical synaptic transmission
Child terms with annotated genes: glutamate secretion, neurotransmission (3)
